microRNA set: LIN9
Species: Homo sapiens
Database: miEAA, miRTarBase mature

microRNAs (31):
hsa-miR-215-5p, hsa-miR-4252, hsa-miR-3188, hsa-miR-4316, hsa-miR-337-3p, hsa-miR-3121-3p, hsa-miR-4537, hsa-miR-4486, hsa-miR-766-3p, hsa-miR-5586-3p, hsa-miR-6729-5p, hsa-miR-3975, hsa-miR-939-3p, hsa-miR-2467-5p, hsa-miR-6512-3p, hsa-miR-6504-3p, hsa-miR-30c-5p, hsa-miR-6884-5p, hsa-miR-4649-5p, hsa-miR-4793-3p, hsa-miR-7703, hsa-miR-19a-3p, hsa-miR-6849-3p, hsa-miR-661, hsa-miR-1292-3p,
hsa-miR-485-5p, hsa-miR-656-3p, hsa-miR-19b-3p, hsa-miR-508-5p, hsa-miR-6720-5p, hsa-miR-192-5p
